AP-2 adaptor complex binding (GO:0035612)
Homo sapiens, miEAA, GO Annotations indirect mature

microRNAs (335):
hsa-let-7b-5p, hsa-let-7e-5p, hsa-miR-101-5p, hsa-miR-106a-5p, hsa-miR-106b-5p, hsa-miR-1224-3p, hsa-miR-1227-3p, hsa-miR-1228-3p, hsa-miR-122b-3p, hsa-miR-1233-5p, hsa-miR-1236-5p, hsa-miR-124-3p, hsa-miR-1245a, hsa-miR-1265, hsa-miR-1276, hsa-miR-1277-5p, hsa-miR-1285-3p, hsa-miR-1285-5p, hsa-miR-1287-5p, hsa-miR-1297, hsa-miR-130b-5p, hsa-miR-133a-3p, hsa-miR-1343-3p, hsa-miR-138-2-3p, hsa-miR-145-3p,
hsa-miR-148a-5p, hsa-miR-150-5p, hsa-miR-155-5p, hsa-miR-15a-5p, hsa-miR-15b-5p, hsa-miR-16-5p, hsa-miR-17-5p, hsa-miR-181c-3p, hsa-miR-185-5p, hsa-miR-186-3p, hsa-miR-18a-3p, hsa-miR-1909-5p, hsa-miR-190a-3p, hsa-miR-1913, hsa-miR-192-5p, hsa-miR-193a-3p, hsa-miR-193b-3p, hsa-miR-195-5p, hsa-miR-204-3p, hsa-miR-20a-5p, hsa-miR-20b-5p, hsa-miR-21-3p, hsa-miR-210-5p, hsa-miR-2116-3p, hsa-miR-212-5p,
hsa-miR-216b-3p, hsa-miR-2355-5p, hsa-miR-24-3p, hsa-miR-26a-1-3p, hsa-miR-26a-2-3p, hsa-miR-26a-5p, hsa-miR-26b-5p, hsa-miR-299-3p, hsa-miR-29a-5p, hsa-miR-301a-5p, hsa-miR-301b-5p, hsa-miR-302a-3p, hsa-miR-302b-3p, hsa-miR-302c-3p, hsa-miR-302d-3p, hsa-miR-302e, hsa-miR-302f, hsa-miR-3064-3p, hsa-miR-3065-5p, hsa-miR-30a-5p, hsa-miR-3120-3p, hsa-miR-3125, hsa-miR-3135b, hsa-miR-3145-5p, hsa-miR-3187-3p,
hsa-miR-3187-5p, hsa-miR-3190-5p, hsa-miR-324-3p, hsa-miR-329-3p, hsa-miR-329-5p, hsa-miR-331-3p, hsa-miR-335-5p, hsa-miR-339-5p, hsa-miR-342-3p, hsa-miR-3529-3p, hsa-miR-3605-5p, hsa-miR-361-3p, hsa-miR-3616-5p, hsa-miR-362-3p, hsa-miR-3622b-5p, hsa-miR-3660, hsa-miR-3662, hsa-miR-3663-3p, hsa-miR-3663-5p, hsa-miR-3671, hsa-miR-3679-3p, hsa-miR-369-3p, hsa-miR-371a-5p, hsa-miR-371b-5p, hsa-miR-372-3p,
hsa-miR-372-5p, hsa-miR-373-3p, hsa-miR-373-5p, hsa-miR-374a-5p, hsa-miR-374b-5p, hsa-miR-375-3p, hsa-miR-377-3p, hsa-miR-377-5p, hsa-miR-378a-5p, hsa-miR-378g, hsa-miR-3914, hsa-miR-3916, hsa-miR-3919, hsa-miR-3920, hsa-miR-3926, hsa-miR-3941, hsa-miR-3942-3p, hsa-miR-3977, hsa-miR-3978, hsa-miR-424-5p, hsa-miR-4261, hsa-miR-4272, hsa-miR-4275, hsa-miR-4284, hsa-miR-4306,
hsa-miR-4308, hsa-miR-4311, hsa-miR-4314, hsa-miR-4432, hsa-miR-4433b-5p, hsa-miR-4435, hsa-miR-4436a, hsa-miR-4437, hsa-miR-4446-5p, hsa-miR-4465, hsa-miR-4466, hsa-miR-4477a, hsa-miR-4486, hsa-miR-4491, hsa-miR-4496, hsa-miR-4526, hsa-miR-4529-5p, hsa-miR-4531, hsa-miR-4640-5p, hsa-miR-4643, hsa-miR-4644, hsa-miR-4646-3p, hsa-miR-4646-5p, hsa-miR-4648, hsa-miR-4654,
hsa-miR-4657, hsa-miR-466, hsa-miR-4672, hsa-miR-4674, hsa-miR-4680-5p, hsa-miR-4693-3p, hsa-miR-4698, hsa-miR-4701-5p, hsa-miR-4726-5p, hsa-miR-4731-5p, hsa-miR-4742-5p, hsa-miR-4746-3p, hsa-miR-4747-5p, hsa-miR-4753-3p, hsa-miR-4756-3p, hsa-miR-4757-5p, hsa-miR-4764-5p, hsa-miR-4765, hsa-miR-4768-5p, hsa-miR-4769-5p, hsa-miR-4789-3p, hsa-miR-4795-5p, hsa-miR-493-5p, hsa-miR-497-3p, hsa-miR-497-5p,
hsa-miR-4999-3p, hsa-miR-5000-3p, hsa-miR-500a-5p, hsa-miR-5011-5p, hsa-miR-506-5p, hsa-miR-508-5p, hsa-miR-5089-5p, hsa-miR-5100, hsa-miR-512-3p, hsa-miR-5189-5p, hsa-miR-5192, hsa-miR-5196-5p, hsa-miR-519d-3p, hsa-miR-520a-3p, hsa-miR-520b-3p, hsa-miR-520c-3p, hsa-miR-520d-3p, hsa-miR-520e-3p, hsa-miR-520f-3p, hsa-miR-520g-3p, hsa-miR-520h, hsa-miR-526b-3p, hsa-miR-539-5p, hsa-miR-545-3p, hsa-miR-548a-3p,
hsa-miR-548a-5p, hsa-miR-548aa, hsa-miR-548ab, hsa-miR-548ad-5p, hsa-miR-548ae-5p, hsa-miR-548ak, hsa-miR-548am-5p, hsa-miR-548an, hsa-miR-548ap-3p, hsa-miR-548ap-5p, hsa-miR-548aq-5p, hsa-miR-548ar-3p, hsa-miR-548ar-5p, hsa-miR-548as-5p, hsa-miR-548au-5p, hsa-miR-548av-5p, hsa-miR-548ay-5p, hsa-miR-548az-3p, hsa-miR-548b-5p, hsa-miR-548bb-5p, hsa-miR-548c-3p, hsa-miR-548c-5p, hsa-miR-548d-5p, hsa-miR-548e-3p, hsa-miR-548f-3p,
hsa-miR-548h-5p, hsa-miR-548i, hsa-miR-548j-5p, hsa-miR-548k, hsa-miR-548l, hsa-miR-548o-5p, hsa-miR-548p, hsa-miR-548s, hsa-miR-548t-3p, hsa-miR-548w, hsa-miR-548y, hsa-miR-551b-5p, hsa-miR-552-3p, hsa-miR-5582-3p, hsa-miR-5586-3p, hsa-miR-5589-5p, hsa-miR-559, hsa-miR-5692b, hsa-miR-5692c, hsa-miR-5697, hsa-miR-573, hsa-miR-580-5p, hsa-miR-583, hsa-miR-587, hsa-miR-588,
hsa-miR-606, hsa-miR-6086, hsa-miR-610, hsa-miR-612, hsa-miR-6124, hsa-miR-6131, hsa-miR-615-3p, hsa-miR-616-5p, hsa-miR-619-5p, hsa-miR-622, hsa-miR-629-5p, hsa-miR-636, hsa-miR-640, hsa-miR-642a-3p, hsa-miR-642b-3p, hsa-miR-6506-5p, hsa-miR-6508-3p, hsa-miR-6512-5p, hsa-miR-6513-3p, hsa-miR-6516-3p, hsa-miR-653-3p, hsa-miR-655-5p, hsa-miR-6719-3p, hsa-miR-6730-3p, hsa-miR-6731-3p,
hsa-miR-6742-3p, hsa-miR-6744-3p, hsa-miR-6747-3p, hsa-miR-675-5p, hsa-miR-6752-3p, hsa-miR-6759-3p, hsa-miR-6771-3p, hsa-miR-6776-3p, hsa-miR-6778-3p, hsa-miR-6778-5p, hsa-miR-6779-3p, hsa-miR-6783-3p, hsa-miR-6791-3p, hsa-miR-6793-3p, hsa-miR-6801-3p, hsa-miR-6809-3p, hsa-miR-6809-5p, hsa-miR-6810-3p, hsa-miR-6813-3p, hsa-miR-6817-3p, hsa-miR-6826-3p, hsa-miR-6829-3p, hsa-miR-6833-3p, hsa-miR-6836-3p, hsa-miR-6838-5p,
hsa-miR-6839-3p, hsa-miR-6847-3p, hsa-miR-6852-5p, hsa-miR-6859-5p, hsa-miR-6860, hsa-miR-6873-3p, hsa-miR-6878-3p, hsa-miR-6882-3p, hsa-miR-6885-3p, hsa-miR-7-5p, hsa-miR-7108-3p, hsa-miR-7110-3p, hsa-miR-759, hsa-miR-760, hsa-miR-764, hsa-miR-7847-3p, hsa-miR-7848-3p, hsa-miR-7849-3p, hsa-miR-8054, hsa-miR-8062, hsa-miR-8063, hsa-miR-8070, hsa-miR-8079, hsa-miR-8083, hsa-miR-8485,
hsa-miR-873-5p, hsa-miR-875-3p, hsa-miR-888-5p, hsa-miR-889-5p, hsa-miR-892c-5p, hsa-miR-9-5p, hsa-miR-92a-3p, hsa-miR-93-5p, hsa-miR-939-3p, hsa-miR-98-5p
